Disease: blood platelet disease
Species: Mus musculus
Database: Alliance of Genome Resources disease annotations
Description: A blood coagulation disease that is characterized by an abnormal increase or decrease in platelets or platelet dysfunction.
Identifier: DOID:2218
Synonyms: blood platelet disorder; blood platelet disorders; platelet disorder; platelet-type bleeding disorder; thrombocytopathy
Parent terms: is a hemorrhagic disease
Child terms with annotated genes: Stormorken syndrome (2); MYH-9 related disease (4); platelet-type bleeding disorder 16 (2); platelet-type bleeding disorder 8 (1); gray platelet syndrome (2); platelet-type bleeding disorder 10 (2); platelet-type bleeding disorder 17 (1); Quebec platelet disorder (1); platelet-type bleeding disorder 18 (1); platelet-type bleeding disorder 15 (1); platelet-type bleeding disorder 20 (1); platelet-type bleeding disorder 11 (1); immunodeficiency 71 (1); X-linked dyserythropoietic anemia (1); von Willebrand's disease (7); thrombocytopenia (124); Bernard-Soulier syndrome (4); Glanzmann thrombasthenia 1 (3); platelet storage pool deficiency (27); thrombocytosis (13)
Evidence codes: IEA electronic annotation

Associated genes (7):
- Tbxa2r (thromboxane A2 receptor): implicated via orthology, IEA based on TBXA2R (Hsa)
- Cd36 (CD36 molecule): implicated via orthology, IEA based on CD36 (Hsa)
- Itgb3 (integrin beta 3): implicated via orthology, IEA based on ITGB3 (Hsa)
- Gp6 (glycoprotein 6 platelet): implicated via orthology, IEA based on GP6 (Hsa)
- Tpm4 (tropomyosin 4): implicated via orthology, IEA based on TPM4 (Hsa)
- Fli1 (Fli1 proto-oncogene, ETS transcription factor): implicated via orthology, IEA based on FLI1 (Hsa)
- Ephb2 (Eph receptor B2): implicated via orthology, IEA based on EPHB2 (Hsa)

Further genes annotated to more specific terms (164):
Abcc2 Actb Actn1 Adamts13 Alb Ankrd26 Ap3b1 Ap3d1 Arpc1b Bloc1s1 Bloc1s2 Bloc1s3 Bloc1s4 Bloc1s5 Bloc1s6 Brip1 C1galt1c1 C3 Calr Ccl12 Ccl2 Ccl5 Ccz1 Cd40 Cd40lg
Cd46 Cd86 Cfb Cfh Cfhr1 Cfhr2 Cfhr4 Cfi Cpb2 Cxcr4 Cycs Cyct Dbr1 Dnmt3a Dnmt3b Dock7 Dpyd Dtnbp1 Elane Etv6 F2 F3 F7 F8 Fas
Fcgr2b Fcgr3 Fcgr4 Fez1 Fez2 Fga Fgg Fyb1 Gale Gata1 Gfi1b Gne Gp1ba Gp1bb Gp9 Gstm1 Gstm2 Gstm3 Gstm6 H2-Ab1 H2-Eb1 H2-Eb2 Hp Hps1 Hps3
Hps4 Hps5 Hps6 Ifnl2 Ifnl3 Ikzf5 Il10 Il18 Il1a Il1b Il1rl1 Il1rn Il2 Il4 Il6 Itga2 Itga2b Itpa Jak2 Kdsr Kxd1 Lyst Mastl Mbl2 Mir130a
Mir409 Mpl Mthfr Myb Myh10 Myh11 Myh14 Myh9 Nbeal2 Nos2 Nos3 Orai1 P2ry12 Pecam1 Pf4 Pla2g7 Plat Plau Proc Ptpn22 Ptprj Rab27a Rab27b Rab38 Rabggta
Rap1b Rasgrp2 Rbm8a Sall4 Serpine1 Sh2b3 Slc7a11 Slfn14 Snapin Src Stim1 Stt3b Tfpi Tgfb1 Thbd Thpo Tnf Tuba1a Tuba1b Tuba1c Tuba3a Tuba3b Tuba4a Tuba8 Tubal3
Tubb1 Tubb2a Tubb2b Tubb3 Tubb4a Tubb4b Tubb5 Tubb6 Vcam1 Vps33a Vwf Was Zrsr2 Zrsr2-ps1
